# s-LNv Pdf neuron

Organism: Drosophila melanogaster
Source: FlyBase phenotype annotations (phenotypic class, or the anatomical structure affected)

Adult s-LNv neuron that expresses Pdf (FBgn0023178). There are four of these in each ventral cluster of LNs. Short, fine fibers lacking presynaptic sites contact the accessory medulla, while longer processes project toward the dorsal protocerebrum and terminate dorsofrontal to the mushroom body calyx close to the pars lateralis and close to the DN2 neurons (Helfrich-Forster et al., 2007). Thes dorsal arbors contain both pre- and postsynaptic connections, including reciprocal connections to DN1p neurons (Yasuyama and Meinertzhagen, 2010, Fernandez et al., 2020), and their morphology and connectivity vary throughout the day (Gorostiza et al., 2014). Pdf rich dense-synaptic vesicles accumulate in terminal varicosities in these cells, but are not associated with presynaptic sites (Miskiewicz et al., 2004; Yasuyama and Meinertzhagen, 2010). They can be observed docked at the plasma membrane, suggesting paracrine release of Pdf. They drive the morning locomotor activity peak (Liang et al., 2016; Liang et al., 2017; Delventhal et al., 2019) and display a morning neural activity peak that precedes this increased locomotor activity (Liang et al., 2016).

Genes whose perturbation gives this phenotype (6):
- mir-210 (mir-210 stem loop): mir-210<KO> PMID:31356596
- Atpalpha (Na pump alpha subunit): Atpα<A576T> (adult stage) PMID:38767491; Atpα<D580F> (adult stage) PMID:38767491; Atpα<P579T> (adult stage) PMID:38767491; 2 more
- Dscam1 (Down syndrome cell adhesion molecule 1): Dscam1<ΔL> PMID:31242415
- mir-263b (mir-263b stem loop): mir-263b<Δ> PMID:31426557
- Fmr1 (Fragile X messenger ribonucleoprotein 1): Fmr1<Δ50M> (increased number, third instar larval stage) PMID:22080836; Fmr1<Δ50M> PMID:20442204
- Bx (Beadex): Bx<mut2-miR-263b> PMID:31426557; Bx<hdpR26> PMID:31426557

Identifier: FBbt:00003764
Synonyms: M cell; M oscillator; M pacemaker; morning cell; morning neuron; morning oscillator neuron
Parent terms: is a LN Pdf neuron; is a adult s-LNv neuron; is a anterior ectoderm derivative; is a adult visual projection neuron
